Organism: Homo sapiens
Source: KEA3, STRING library
Content: functional partners from STRING

Associated proteins (752):
A1BG-AS1, A2M, ABCB4, ACTA2, ACTB, ACTG1, ADAMTS1, ADCY5, ADRA1D, AGO1, AGO2, AGO4, AHR, AJAP1, AKAP1, AKAP13, AKAP14, AKAP6, AKAP8, AKT1, AKT1S1, AKT3, ALB, ALK, ANK1,
ANKS6, ANXA1, ANXA10, ANXA11, ANXA13, ANXA2, ANXA3, ANXA4, ANXA5, ANXA6, ANXA7, ANXA8, ANXA8L1, ANXA9, AP2A1, AP2A2, AP2B1, AP2M1, AP2S1, APAF1, APBB1, APMAP, APOBEC3G, APOE, APP,
AR, ARAF, ARC, AREG, ARHGAP31, ARSJ, ATF1, ATF4, ATG13, ATIC, ATM, ATP7A, ATP7B, AVPR1B, AXIN1, BAD, BAK1, BBC3, BCAR1, BCL10, BCL2A1, BCL2L1, BCL2L11, BCL2L13, BCL2L2,
BCL3, BCL6, BDNF, BECN1, BHLHE40, BIRC2, BIRC5, BMI1, BNIP3, BRAF, BRCA1, BRCA2, BUB1, C6orf118, C6orf120, CAB39, CACNA1C, CACNA1G, CACNA1H, CACNA1I, CALM1, CALM2, CALY, CAMKK2, CARD11,
CARM1, CASP3, CASP8, CASP9, CBL, CCDC102A, CCDC40, CCL2, CCNA1, CCNA2, CCNB1, CCND1, CD28, CD40, CD44, CD48, CD82, CDA, CDC25A, CDC25B, CDC25C, CDC34, CDC42, CDH1, CDK1,
CDKN1A, CDKN1B, CDKN2A, CDKN3, CEBPA, CEBPB, CELF1, CELSR1, CELSR2, CELSR3, CEND1, CFAP299, CHEK1, CHKA, CHL1, CIMAP2, CISH, CLEC3B, CLIP1, CLTA, CLTC, COASY, COL1A1, COL28A1, COPB2,
CORT, CREB1, CREBBP, CREM, CRYM, CSDC2, CSF2, CSN3, CSNK2A1, CSNK2A2, CSNK2A3, CSNK2B, CST8, CTLA4, CXCL8, CYCS, CYLC1, CYLD, CYP19A1, DAP, DCLK2, DDIT4, DDX41, DDX5, DEPTOR,
DES, DIPK1A, DLG4, DMAP1, DNALI1, DNMT1, DOK2, DQX1, DRD2, DROSHA, DUSP1, DUSP10, DUSP2, DUSP4, DUSP5, DUSP6, DUSP7, DUSP9, DYNLL1, DYRK2, E4F1, ECE2, EDA, EDA2R, EDAR,
EDARADD, EDN1, EEF2, EEF2K, EEPD1, EFNB3, EGF, EGFR, EGR1, EIF2AK3, EIF4A1, EIF4A2, EIF4B, EIF4E, EIF4E1B, EIF4EBP1, EIF4EBP2, EIF4G1, EIF4G2, EIF4G3, EIF5B, ELAPOR2, EP300, EPHB2, EPO,
EPOR, ERBB2, ERC1, ERCC6, ERMARD, ERVW-1, ESR1, ESS2, EXOC5, EZR, FAM20C, FASLG, FAT1, FBXO15, FBXO28, FBXO43, FBXO5, FDPS, FGF13, FGF2, FGFR2, FKBP1A, FKBP1C, FKBP7, FLNA,
FMR1, FN1, FNBP1L, FOS, FOSL1, FOXA1, FOXA2, FOXO1, FOXO3, FRMD1, FRS2, FSD2, FXR1, FXR2, FYB1, FYN, GAB1, GAB2, GABRR1, GADD45A, GALNT16, GAMT, GAPDH, GATA4, GCG,
GCK, GMFB, GMFG, GNA12, GNA13, GNL1, GOT2, GRB10, GRB14, GRB2, GRIA1, GRIN1, GRSF1, GSK3A, GSK3B, H2AX, H3-3A, H3-3B, H3-4, H3-5, H3-7, H3C1, H3C10, H3C11, H3C12,
H3C13, H3C14, H3C15, H3C2, H3C3, H3C4, H3C6, H3C7, H3C8, HASPIN, HDAC1, HDAC4, HFE, HGF, HIF1A, HIPK2, HK1, HK2, HNRNPUL1, HOXA5, HP, HPGDS, HPX, HRAS, HSP90AA1,
HSPB1, HSPB2, HSPB3, HTRA1, HTRA2, ICAM1, IDNK, IFNA17, IFNA2, IFNA21, IFNB1, IFNG, IGF1, IGF1R, IGF2, IGFBP1, IKBKG, IL10, IL1B, IL2, IL6, IL6R, ILKAP, INPP1, INS,
IQGAP1, IRF3, IRGC, IRS1, IRS2, ITPKB, ITPKC, JUN, KAT5, KAT8, KCND1, KCND2, KCND3, KCNN3, KCNN4, KDM1A, KDR, KIAA1671, KIT, KITLG, KLF4, KMT5A, KRAS, KSR1, L1CAM,
LDLR, LGALS4, LMNA, LMNB1, LMNB2, LMNTD1, LMNTD2, LRRK2, MAGI1, MALT1, MAP2, MAP2K1, MAP2K2, MAP2K5, MAP2K7, MAP3K8, MAPK1, MAPK10, MAPK11, MAPK12, MAPK13, MAPK14, MAPK15, MAPK3, MAPK4,
MAPK6, MAPK7, MAPK8, MAPK8IP3, MAPKAP1, MAST1, MAST2, MBP, MCL1, MDK, MDM2, MDM4, MET, METTL1, MGAT5, MISP, MITF, MKKS, MKNK1, MLST8, MMP2, MMP9, MPC1, MPPED2, MRPL12,
MRPL48, MRPS17, MSL1, MSL2, MSL3, MSN, MTA2, MTOR, MXD1, MYBPC2, MYC, MYD88, MYO18A, MYOD1, MYOM2, NCK1, NCK2, NCOR1, NEDD9, NEK6, NF1, NFATC4, NFKB1, NFKB2, NFKBIA,
NFKBIB, NGF, NISCH, NKAIN2, NME1-NME2, NME2, NOL3, NOS2, NOTCH1, NQO2, NR2C2, NR4A1, NRAS, NRSN1, NTRK2, NUMB, OPALIN, OSTF1, P4HA1, PARP1, PBK, PDE10A, PDGFRB, PDK2, PDPK1,
PEA15, PFKFB2, PFKFB3, PGK1, PHC1, PHEX, PI3, PIK3C2B, PIK3C2G, PIK3C3, PIK3CA, PIK3CD, PIK3CG, PIK3R1, PIK3R2, PIM1, PKLR, PKM, PKMYT1, PLA2G4A, PLCG1, PLEK, PLEKHM3, PLG, PLK1,
PLK2, PLK3, POLI, POLR3A, POTEF, POU5F1, PPARD, PPARG, PPCDC, PPCS, PPM1D, PPP1CA, PPP1CB, PPP1CC, PPP1R12A, PPP1R1C, PPP1R3A, PPP1R3B, PPP1R3C, PPP1R3D, PPP1R3E, PPP3CA, PRDM16, PRKAA1, PRKACA,
PRKCA, PRKCE, PRKD1, PRL, PRMT1, PRND, PROX1, PRR18, PRR5, PSD3, PSMC6, PTCRA, PTEN, PTGS2, PTK2, PTP4A3, PTPA, PTPN1, PTPN11, PTPN5, PTPRA, PTPRE, PTPRM, PTPRR, PTTG1,
PXN, PYGB, PYGL, PYGM, RAB19, RAB40AL, RAB8A, RAB8B, RAB9A, RAB9B, RAC2, RAF1, RALGDS, RANBP3, RAPGEF3, RAPGEF4, RARA, RASA2, RASA3, RASD1, RASGRP1, RCC1, RDX, REL, RELA,
RELB, REM1, RFLNB, RHEB, RHOA, RICTOR, RIOK1, RNASET2, ROMO1, ROS1, RPGR, RPL11, RPL3, RPL3L, RPL5, RPLP1, RPS19, RPS2, RPS20, RPS27L, RPS6, RPS6KA1, RPS6KA3, RPS6KA4, RPS6KA5,
RPS6KA6, RPS6KC1, RPTOR, RRAGA, RRAGB, RRAGC, RRAGD, RRAS, RRAS2, RRN3, RRP1B, RSL1D1, RTL10, RTP5, RUBCN, RUFY1, RUFY2, RUFY3, RUNDC3A, RUNDC3B, S100A3, S100A4, S100B, S100P, SASH1,
SCO2, SESN2, SETD7, SFT2D1, SH3GL2, SHANK1, SHC1, SIK1, SIRT1, SKP2, SLAMF1, SLC25A16, SLC35F3, SLC6A3, SLC9A1, SMAD2, SMAD3, SMAD4, SMARCA2, SMARCAL1, SMARCE1, SMG1, SMYD2, SNX29, SOBP,
SOS1, SOS2, SOX2, SPAG5, SPO11, SPRED2, SRC, SREBF1, SRF, SSRP1, STARD8, STAT1, STAT3, STAT5A, STAT5B, STK11, STMN1, STRADB, STXBP2, SULT2B1, SUPT16H, SYK, SYNPO2, TAB2, TAC1,
TADA2A, TADA3, TAF1, TAF1L, TAFA4, TARS1, TBC1D16, TBC1D5, TBC1D7, TBK1, TCEAL7, TCF3, TCP10L, TCP10L2, TCP10L3, TGFB1, TGM2, TH, THBS1, TINF2, TLR2, TLR4, TMEM63B, TNF, TNFRSF10B,
TNFRSF1A, TNIP2, TNS1, TP53, TP53AIP1, TP53BP1, TP53BP2, TP53INP1, TP63, TP73, TPO, TRAF6, TRH, TRIM63, TRIP10, TRRAP, TSC1, TSC2, TSKU, TTR, TUBA1A, TUBGCP3, TXNDC9, TYR, UBR5,
UCK1, USP7, VCAN, VCL, VEGFA, VIM, VSIG2, WASF1, WBP2, WBP2NL, WDFY2, WDTC1, WNK1, WWOX, XPO1, XRCC4, YBX1, YWHAG, ZBTB16, ZCWPW2, ZHX2, ZMYM5, ZNF296, ZNF311, ZNF423,
ZNF804B, ZRANB3

Kinase: RPS6KA2 (ribosomal protein S6 kinase A2)
